recurrent hypersomnia
Rattus norvegicus, Rat Genome Database disease ontology annotations

A sleep disorder that involves recurring bouts of excessive amounts of sleepiness.

Identifier: DOID:8619
Synonyms: disorders of excessive somnolence; DOES (Disorders of Excessive Somnolence); Excessive Somnolence Disorder; excessive somnolence disorders; Hypersomnia; Hypersomnias
Parent terms: is a Intrinsic Sleep Disorders
Child terms with annotated genes: Kleine-Levin syndrome (3); narcolepsy (22); Hyper-Beta-Alaninemia (5); Idiopathic Hypersomnolence (2)
Evidence codes: ISO sequence orthology

Genes annotated directly (6):
- Arvcf (ARVCF, delta catenin family member): ISO from ClinVar PMID:25741868
- Camta1 (calmodulin binding transcription activator 1): ISO from ClinVar PMID:25741868
- Chkb (choline kinase beta): susceptibility, ISO PMID:19404393
- Nexmif (neurite extension and migration factor): ISO from ClinVar PMID:25741868
- Pura (purine rich element binding protein A): ISO from ClinVar PMID:25741868
- Vps13d (vacuolar protein sorting 13 homolog D): ISO from ClinVar PMID:25741868

Further genes annotated to more specific terms (29):
Plxnd1, Rtn4ip1, Map4, RT1-Db1, Penk, Tac1, RT1-Ba, Hcrtr2, Dnmt1, Cd40lg, Cpt1b, Eif3g, Rps6ka3, Mog, Ctsa, Atxn3, Tra2b, Gls, Nubpl, Socs2, Slc25a42, Npc1, Chrna3, Naa10, RT1-Hb-ps1,
RT1-Bb, Smc1a, Hcrt, Trh
